Organism: Macaca mulatta
Source: Gene Ontology annotations
Aspect: biological process
Evidence codes: IBA biological aspect of ancestor; IEA electronic annotation

Genes annotated directly (1):
- LANCL1 (LanC like glutathione S-transferase 1): involved in, IBA; IEA

Genes annotated directly: involved in, IEA (7):
- AIFM2 (AIF family member 2)
- AQP8 (aquaporin 8)
- FABP1 (fatty acid binding protein 1)
- MT3 (metallothionein 3)
- RAB40B (RAB40B, member RAS oncogene family)
- SLC22A2 (solute carrier family 22 member 2)
- SLC29A4 (solute carrier family 29 member 4)

Further genes annotated to more specific terms (84):
A0A5F8AKU6, ADH4, ADH5, ADK, AKR1A1, ALDH1A1, ALDH3A1, ALOX5AP, APOA4, ATP7B, CAT, CCS, CLIC1, CLYBL, CP, CYGB, DUOX1, DUOX2, EPX, ESD, F6UJ19, GATD1, GPX1, GPX2, GPX3,
GPX4, GPX5, GPX6, GPX7, GPX8, GSR, GSTK1, GSTM2, GSTM4, GSTO1, GSTO2, HAGH, HAGHL, LOC106996453, LPO, LTC4S, MAPDA, MB, MGST1, MGST2, MGST3, MPO, MTARC1, NOS3, NQO1,
NXN, PARK7, PGP, PNKD, PRDX1, PRDX2, PRDX3, PRDX4, PRDX5, PRDX6, PRXL2A, PTGES, PTGS1, PTGS2, PXDN, PXDNL, RDH11, RDH12, SELENOT, SESN1, SESN2, SLC11A1, SLC39A8, SOD1, SOD2,
SOD3, SRXN1, SUCLA2, SUCLG1, TPO, TST, TXNRD1, TXNRD2, TXNRD3

GO term: cellular detoxification
Any process carried out at the cellular level that reduces or removes the toxicity of a toxic substance. These may include transport of the toxic substance away from sensitive areas and to compartments or complexes whose purpose is sequestration of the toxic substance.
Identifier: GO:1990748
Parent terms: is a cellular process; is a detoxification; part of cellular response to toxic substance
Child terms with annotated genes: cellular detoxification of nitrogen compound (4); cellular oxidant detoxification (59); toxic metabolite repair (6); cellular detoxification of aldehyde (14); cellular detoxification of metal ion (3)
